Organism: Homo sapiens
Source: ChEA3 tissue library, adipose
Content: genes co-expressed with the factor in samples of this tissue

Co-expressed genes (300):
C2orf42, TSSK6, RP11-889L3.1, ZNF77, RP11-468E2.2, SNHG33, RSU1P1, RP11-134E15.2, RP11-608O8.2, AC012512.1, ABHD17AP4, CTC-329H14.1, SHLD2P2, RP11-288G3.3, RP5-837J1.1, GLRX3P2, ENPP7P9, TOX4P1, OTOGL, RP11-490H24.5, KRT8P15, TCAP, MOV10L1, RBBP4P1, BCS1L,
CALM2P2, TMC1, UBE2HP1, CATSPERH, AC004980.7, NXF3, SP6, GRK4, RAG1, RP11-411B6.6, UBE2Q2P16, CTSV, ZNF324, DNAJB5P1, TMEM216, ACTR5, WFDC11, RP11-212P7.1, ZNF653, RAC1P2, MROH8, EPHA1, ESYT3, KCTD6, SPATA31C1,
ZNF202, DUSP28, FAM229B, ZNF14, MUTYH, LSM5, DNAJB12, IP6K1, PDZK1IP1, ZNF551, VPS37C, FAM220A, NLRP12, CGAS, TTC13, CTD-3092A11.1, FAM86B3P, BSN, BYSL, COQ7, INTS5, SNAPC2, RWDD2A, SRRD, SLC35D4,
HES4, RP11-69H7.2, CST7, GCNT2, MED23, BLOC1S5, R3HCC1L, ANKRD42, SUPT16HP1, DDI2, NDC80, TINF2, POLB, ACTR8, FKBP9P1, SLC9B2, NEU3, TBC1D20, MRPL3, HEMGN, UTP14A, DNAAF10, SPDYE6, UIMC1, GPN2,
SLC10A3, FZD3, TTC4, ARSK, DGCR5, TMEM130, MRPL21, AKIP1, PHAF1, ZNF391, PLA2G4E, FNTB, ABHD11, DNAJB6, ZNF646, CLK3, CPOX, RINT1, MANSC1, HSD3BP5, SMIM10L1, AMIGO1, GALNT11, TAF11, CDKN2AIP,
TRAPPC8, L3MBTL3, ZNF845, SLC7A4, KMT5A, MIGA2, CCN3, TBC1D31, ARHGAP18, DNM1P46, LSM7, FTSJ1, ZNF28, DIMT1, STAMBP, RALGPS1, PAQR5, NPIPA7, THAP4, DPP9, FTH1P2, PALM2AKAP2, GLUD2, TMC2, EARS2,
TRADD, GRWD1, WDR35, ZNF432, RP11-111M22.2, MAPK7, ITGA2B, SLC49A4, ZNF813, ZNF234, KCTD2, CHD7, COMMD1, TIMM10B, GTF2H5, SIRPB2, SENP3, HOXB4, OGFOD3, PARP11, IHO1, ZNF438, ARHGAP11B, NAA35, GUSBP1,
MLH1, ZDHHC16, RFLNB, SLC10A5, TRPC1, PEX14, VRK2, ARPC5L, RBMXL1, H2AC25, USP20, UNK, PITPNM1, SYT2, DOCK5, PM20D2, PHF6, TXNDC16, HNRNPLL, UBASH3B, MAP1S, SCHIP1, STARD5, STXBP3, HOXD8,
RMND5B, PACSIN2, CMAS, NT5C3A, FLVCR1, NBAS, ZNF226, NEDD4L, EXOC2, IMP3, C2orf68, XYLT2, LAT, PLCL2, UTP3, XPO5, MEPCE, ING1, CRYL1, NSUN4, H1-2, MACO1, CDR2, ATP7A, MMGT1,
TTPAL, TLR4, GPATCH11, MNAT1, RANBP1, BCKDK, CAMSAP1, FAM199X, DTX1, RP11-226E21.4, GATA2, DIPK2A, VTI1A, L3HYPDH, ZNF654, ATOSB, TXNDC12, MITD1, LTBR, LMTK2, ZNF252P, MRPS31P5, NBPF12, BRD7, PGAP6,
CUL3, LMBR1, DISC1, PIK3R4, MRPS2, DNAJC18, NHSL1, HOXA3, MID1, COG8, FTSJ3, CRTC3, DEDD, PHLPP2, GAS2L1, NME3, DPM1, FOXK2, NEU1, SUDS3, LIMD1, MRPS27, ZNF740, REXO1, SOS2,
GRAMD4, DUSP7, ATP11B, ANKRD44, VBP1, DCTD, ZNF248, PCBP3, TERF1, CSNK1G3, H3C10, H2BC26, TRAPPC2, ZNF585A, ZXDC, FOCAD, STK11, AGGF1, ARSB, KNOP1, HNRNPL, CNDP1, PMPCB, AP5Z1, PSKH1

Transcription factor: ZNF689 (zinc finger protein 689)
